# Transcriptional misregulation in cancer

Organism: Rattus norvegicus
Source: miEAA, KEGG mature

microRNAs (43):
- rno-let-7a-5p
- rno-let-7d-3p
- rno-miR-1-3p
- rno-miR-125a-5p
- rno-miR-127-3p
- rno-miR-128-3p
- rno-miR-132-3p
- rno-miR-146a-5p
- rno-miR-16-5p
- rno-miR-181a-5p
- rno-miR-182
- rno-miR-18a-5p
- rno-miR-19b-3p
- rno-miR-200a-3p
- rno-miR-200b-3p
- rno-miR-200c-3p
- rno-miR-206-3p
- rno-miR-21-5p
- rno-miR-221-3p
- rno-miR-222-3p
- rno-miR-27a-3p
- rno-miR-27a-5p
- rno-miR-27b-3p
- rno-miR-290
- rno-miR-29a-3p
- rno-miR-30a-5p
- rno-miR-30b-5p
- rno-miR-30c-5p
- rno-miR-320-3p
- rno-miR-338-3p
- rno-miR-34a-3p
- rno-miR-34a-5p
- rno-miR-378a-3p
- rno-miR-429
- rno-miR-499-5p
- rno-miR-503-5p
- rno-miR-664-3p
- rno-miR-7a-5p
- rno-miR-7b
- rno-miR-93-5p
- rno-miR-96-5p
- rno-miR-98-5p
- rno-miR-9a-5p
